Organism: Homo sapiens
Source: TFLink, small- and large-scale evidence

Targets (292):
AARS1 ABHD5 ACAD9 ACBD5 ACP6 ACSL3 ACSM4 ADAMTS14 ADCYAP1 ADGRA2 ADGRG3 AFF4 AGER ALAS1 AMBRA1 ANKRD33 ANKRD65 ANP32B AP2S1 ARL8B ASAP3 ASXL1 ATF5 ATF7IP2 AVPI1
AXDND1 BACH2 BCAS3 BCAT1 BEST1 BNIP3L BRIX1 BTBD19 BTF3 C12orf43 C1orf174 C20orf202 C3orf86P CALM1 CALM2 CALM3 CANT1 CAP1 CAPRIN1 CARD8 CCDC124 CCDC125 CCDC126 CCDC136 CCDC137
CCDC71 CCNB1 CCRL2 CDC42 CDC45 CDCA3 CDCA7 CDHR2 CDK1 CDK5RAP2 CEACAM18 CFAP107 CFAP210 CHI3L2 CHMP3 CITED4 CLPX CMTM3 COMMD5 COPG1 CPNE2 CPXM2 CRADD CRYBG2 CYB5R4
DAP DAPK2 DDX19A DENR DHRSX DHX40 DIAPH3 DNAJA1 DNAJC7 DNALI1 DNASE2 DNPH1 DOCK1 DUSP13B DYNC2I1 DYNLT4 ECHDC1 EMILIN2 EOGT ERAP1 ERI1 F2RL3 FDPS FEM1A FGF2
FTL GGH GNG4 GNL3L GNS GTF2H4 GTF2IRD1 GTPBP2 H2BC13 H3C1 H4C1 HACD2 HERC1 HEXIM1 HLTF HNRNPC HSCB HSPA5 HYAL3 ID3 IFITM1 IL10RA KDR KIF2A KRABD1
KRTAP10-6 LEMD1 LEPROTL1 LGALS1 LIN28A LMNB1 LMO2 LRRC61 LRRC75A LSM10 LY6E LYL1 MACC1 MAK16 MAPK1 MFSD2B MICALL1 MINDY4 MKKS MR1 MRPL48 MRPL55 MRPL57 MRPS12 MRPS18B
MTHFD2 MYC NAA80 NADK2 NAGLU NBPF11 NDUFAB1 NELFE NENF NFU1 NIPSNAP1 NOSIP NSA2 NSMAF NTPCR NUCKS1 NUPR1 OCIAD2 OPLAH OR5BS1 OSBPL10 PAFAH2 PARD6B PATL1 PBK
PCBP1 PCSK6 PCYOX1 PDK1 PEAK1 PIAS1 PICALM PLA1A PLAAT4 POLR2M POLR3A PPFIA4 PRKAB1 PRR13 PRRG2 PSMD9 PTK2 PTPN1 PTTG1IP RAC1 RBBP4 RBBP5 RC3H1 RCC2 RCSD1
REV3L RFC5 RHNO1 RHOA RIN3 RPF1 RTN4 RUNX1 S100A4 SAMD9L SAT1 SEC14L1 SEC24C SELPLG SETD4 SFT2D2 SLC30A5 SLC34A1 SLC35B2 SLC41A2 SLX4IP SMIM9 SNX27 SOCS5 SPAG7
SPNS1 STK40 STRIP1 SUMO2 SYF2 TAOK2 TASOR2 TBCK TBX6 TCERG1 THRB THUMPD1 TIMM50 TIMP2 TMED1 TMEM14B TMEM161B TMEM164 TMEM86A TOMM7 TPGS1 TRAJ10 TRIB3 TSEN15 TSHZ2
TSLIG1 TUBG2 TULP2 TULP3 TXLNA TXNDC2 TYW2 UBA5 UBA6 UBE2F UFD1 UFL1 UPF2 UQCC5 USF1 USP3 UTP23 VAC14 VARS2 VCL VDAC2 VEGFA VILL VIM VMP1
VPS29 WBP1L WSB1 XPOT YIPF4 ZAP70 ZBED1 ZCCHC7 ZFYVE1 ZMYND8 ZNF175 ZNF280D ZNF460 ZNF518A ZNF706 ZNF8 ZSCAN31

Transcription factor: PTTG1 (PTTG1 regulator of sister chromatid separation, securin)
